Curated Gene Ontology annotations of one organism
Evidence codes: ISS sequence or structural similarity

mitochondrial inner membrane (cellular component, GO:0005743)
- MT-CYB (Cytochrome b): located in, ISS

Organism: Akodon siberiae
